RNA 5'-cap (guanine-N7)-methylation
Dictyostelium discoideum, Gene Ontology annotations

The process whereby a guanine in 5-cap is methylated at the N7 position of guanine.

Identifier: GO:0106005
Parent terms: is a RNA (guanine-N7)-methylation; part of 7-methylguanosine RNA capping
Aspect: biological process
Evidence codes: IEA electronic annotation

Genes annotated directly (2):
- DDB_G0278479 (hypothetical protein): involved in, IEA
- DDB_G0288673 (hypothetical protein): involved in, IEA
